Organism: Mus musculus
Source: Mouse Genome Informatics, Mammalian Phenotype annotations of single-gene genotypes

Genes whose perturbation gives this phenotype (41):
- Asap1 (ArfGAP with SH3 domain, ankyrin repeat and PH domain1): Asap1<Gt(RRS873)Byg>/Asap1<Gt(RRS873)Byg> PMID:31246957
- Axin1 (axin 1): Axin1<Fu-ki>/Axin1<+>
- Bolt: Bolt/Bolt<+>
- Dact1 (dishevelled-binding antagonist of beta-catenin 1): Dact1<tm1Yegc>/Dact1<tm1Yegc> PMID:20145239
- Dchs1 (dachsous cadherin related 1): Dchs1<tm1.2Irv>/Dchs1<tm1.2Irv> PMID:21303848
- Dh (dominant hemimelia): Dh/Dh PMID:8689588
- Dll3 (delta like canonical Notch ligand 3): Dll3<pu-J>/Dll3<pu-J>
- Dmrt2 (doublesex and mab-3 related transcription factor 2): Dmrt2<tm1Rjo>/Dmrt2<tm1Rjo> PMID:16387292
- Fat4 (FAT atypical cadherin 4): Fat4<tm1.1Hmc>/Fat4<tm1.1Hmc> PMID:21303848
- Fkbp8 (FK506 binding protein 8): Fkbp8<tm1Kei>/Fkbp8<tm1Kei> PMID:18459960
- Gnai3 (G protein subunit alpha i3): Gnai3<tm1Lbi>/Gnai3<tm1Lbi> PMID:23236180
- Gt(ROSA)26Sor (gene trap ROSA 26, Philippe Soriano): Gt(ROSA)26Sor<tm3(tetO-EGFP,-RNAi:T)Bgh>/Gt(ROSA)26Sor PMID:22995555
- Hoxd (homeobox D cluster): Hoxd<tm21(Hoxd11)Ddu>/Hoxd<tm21(Hoxd11)Ddu> PMID:11511348
- Hoxd11 (homeobox D11): Hoxd11<tm2.1Ddu>/Hoxd11<tm2.1Ddu> PMID:9250683; Hoxd11<tm2Ddu>/Hoxd11<tm2Ddu> PMID:9250683; Hoxd11<tm1Ipc>/Hoxd11<tm2Ddu> PMID:9250683; 1 more
- Hvf: Hvf/Hvf<+> PMID:30283900
- Igf2 (insulin-like growth factor 2): Igf2<tm1Rob>/Igf2<+> PMID:9389646
- kkt (kyphoscoliosis kinked tail): kkt/kkt PMID:10656775
- Lfng (LFNG O-fucosylpeptide 3-beta-N-acetylglucosaminyltransferase): Lfng<tm1Seco>/Lfng<tm1Seco> PMID:18234727; Lfng<tm1Rjo>/Lfng<tm1Rjo> PMID:18234727
- Lrp5 (low density lipoprotein receptor-related protein 5): Lrp5<Gt(OST164883)Lex>/Lrp5<Gt(OST164883)Lex> PMID:17147489
- Lrp6 (low density lipoprotein receptor-related protein 6): Lrp6<Cd>/Lrp6<+>; Lrp6<Cd>/Lrp6<Cd> PMID:16126904
- mea (meander tail): mea/mea PMID:608946
- Mecom (MDS1 and EVI1 complex locus): Mecom<tm1Aspe>/Mecom<tm1Aspe> PMID:24316420
- Nacc1 (nucleus accumbens associated 1, BEN and BTB (POZ) domain containing): Nacc1<tm1.1Jlwa>/Nacc1<tm1.1Jlwa> PMID:23922682
- Nkx3-2 (NK3 homeobox 2): Nkx3-2<tm1Tno>/Nkx3-2<tm1Tno> PMID:10886375
- Pax1 (paired box 1): Pax1<un-i>/Pax1<un-i> PMID:16093716; Pax1<un-ex>/Pax1<un-ex> PMID:9671740; Pax1<un-ex>/Pax1<un-ex> PMID:7875377; 4 more
- Pcgf2 (polycomb group ring finger 2): Pcgf2<tm1b(KOMP)Mbp>/Pcgf2<+>
- Pyy (peptide YY): Pyy<tm1(cre)Hhzg>/Pyy<tm1(cre)Hhzg> PMID:22792209; Pyy<tm1Mws>/Pyy<tm1Mws> PMID:17920065
- Qrfpr (pyroglutamylated RFamide peptide receptor): Qrfpr<tm1Lex>/Qrfpr<tm1Lex> PMID:16382160
- R3hdm1 (R3H domain containing 1): R3hdm1<tm1b(EUCOMM)Wtsi>/R3hdm1<tm1b(EUCOMM)Wtsi>
- Rbm22 (RNA binding motif protein 22): Rbm22<em1(IMPC)Mbp>/Rbm22<+>
- sb (stub): sb/sb
- Scube3 (signal peptide, CUB domain, EGF-like 3): Scube3<m1Mhda>/Scube3<m1Mhda> PMID:27815347
- Slc6a5 (solute carrier family 6 (neurotransmitter transporter, glycine), member 5): Slc6a5<tm1.1(KOMP)Vlcg>/Slc6a5<+>
- smc (spondylo-metaphyseal chondrodysplasia): smc/smc
- Sox11 (SRY (sex determining region Y)-box 11): Sox11<tm1Weg>/Sox11<tm1Weg> PMID:15254231; Sox11<tm1.2Vlf>/Sox11<tm1.2Vlf> PMID:20596238
- Sp8 (trans-acting transcription factor 8): Sp8<tm1Smb>/Sp8<tm1Smb> PMID:14526104
- Tbx18 (T-box18): Tbx18<tm1Akis>/Tbx18<tm1Akis> PMID:15155583; Tbx18<tm1.1Akis>/Tbx18<tm1.1Akis> PMID:15155583
- Tbx6 (T-box 6): Tbx6<rv>/Tbx6<rv> PMID:4073528
- Tfap4 (transcription factor AP4): Tfap4<tm1.1(KOMP)Vlcg>/Tfap4<tm1.1(KOMP)Vlcg>
- Usp14 (ubiquitin specific peptidase 14): Usp14<ax-J>/Usp14<ax-J> PMID:5855800
- Zmpste24 (zinc metallopeptidase, STE24): Zmpste24<tm1Sgy>/Zmpste24<+> PMID:12235369

Further genes annotated to more specific terms (90):
Bmi1, Gsk3a, Mesp2, Phc1, Zbtb40, Mtf2, Kmt5b, Spns2, Slc35a3, Stx8, Smarcad1, Psen1, Polr1e, Hoxd8, Hoxc10, Ror2, Rps7, Mta1, Rpl24, Poc1a, Mir196a-2, Aspa, Suz12, Kat2a, Noto,
Phf20, Pbxip1, Tert, Rpl38, Pnn, Pgap1, Dbf, Wbp11, Tm4sf19, Hoxc, Tapt1, Sgo1, Sf3b1, Tasp1, Dnmt3b, Wnt3a, Efna1, Kmt2a, Hoxa11, Dscc1, Hoxa9, Rara, rh, Nrarp, us,
Usp42, Pik3cb, Cpap, Mirc1, Tacc3, Brdt, Fbn1, Ndrg2, Hotair, Dll1, Chd7, Gdf11, Fgfr1, Psip1, Bmp7, Dusp4, Spp1, Lasp1, Col2a1, Ndc1, Asxl2, Asxl1, Phc2, Zbtb16, Hoxc9,
Arl4d, Mir196b, E2f6, Fgfr3, Sost, Ppp5c, Sf3b4, Twsg1, Acvr2b, Rab33b, Hoxd9, Akap9, Fst, Hoxa10, Hoxa5

Phenotype: abnormal lumbar vertebrae morphology
any structural anomaly of any or all of the six bony segments of the spine located anterior to the sacral vertebrae and posterior to the thoracic vertebrae
Identifier: MP:0003049
Parent terms: is a abnormal presacral vertebrae morphology
Child terms with annotated genes: lumbar vertebral transformation (42); lumbar vertebral fusion (14); decreased lumbar vertebrae number (35); increased lumbar vertebrae number (5); enlarged lumbar vertebrae (1); short lumbar vertebrae (7); decreased bone mineral density of lumbar vertebrae (3); increased bone mineral density of lumbar vertebrae (5)
